EPILEPSY, CHILDHOOD ABSENCE, 1
Homo sapiens, DisGeNET, curated associations

UMLS: C1838604
Class: Disease or Syndrome

Associated genes (6):
- GABRB3 (gamma-aminobutyric acid type A receptor subunit beta3): score 0.40; ORPHANET; 1 papers
- GABRA1 (gamma-aminobutyric acid type A receptor subunit alpha1): score 0.30; ORPHANET; 1 papers
- GABRG2 (gamma-aminobutyric acid type A receptor subunit gamma2): score 0.30; ORPHANET; 0 papers
- SLC2A1 (solute carrier family 2 member 1): score 0.30; ORPHANET; 2 papers
- JRK (Jrk helix-turn-helix protein): score 0.30; ORPHANET; 1 papers
- CACNA1H (calcium voltage-gated channel subunit alpha1 H): score 0.30; ORPHANET; 1 papers
